Organism: Danio rerio
Source: ZFIN single-gene phenotypes, by affected structure or process
Aspect: biological process

Genes whose perturbation gives this phenotype (3):
- cav1 (caveolin 1): (disrupted) WT + MO3-cav1 ZDB-PUB-070625-10
- dstyk (dual serine/threonine and tyrosine protein kinase): (decreased process quality) dstyk<cq75/cq75>; cq77Tg (AB) ZDB-PUB-200128-2
- lamb1a (laminin subunit beta 1a): (decreased process quality) lamb1a<s804/s804> ZDB-PUB-130709-51

Further genes annotated to more specific terms (7):
- atp6v0ca (ATPase H+ transporting V0 subunit ca)
- atp6v1e1b (ATPase H+ transporting V1 subunit E1b)
- atp6v1f (ATPase H+ transporting V1 subunit F)
- cltca (clathrin, heavy chain a (Hc))
- unm_tku3
- vps11 (VPS11 core subunit of CORVET and HOPS complexes)
- vps18 (VPS18 core subunit of CORVET and HOPS complexes)

Phenotype: notochord cell development
The process whose specific outcome is the progression of a notochord cell over time, from its formation to its mature structure. Cell development does not include the steps involved in committing a cell to a specific fate.
Identifier: GO:0060035
Parent terms: is a cell development; part of notochord cell differentiation
Child terms with annotated genes: notochord cell vacuolation (9)
